Gene list: 16818645-Table1
Species: Homo sapiens
Database: Harmonizome dataset GeneSigDB Published Gene Signatures
Study: PMID:16818645
Link: http://genesigdb.org/genesigdb/signaturedetail.jsp?signatureId=16818645-Table1
Set type: PubMedID
Association: gene-PubMedID associations by PubMedID of publication reporting gene signature
Measurement: association by data aggregation

Genes (18):
NAB1, APOE, CDKN1C, TIMP1, PLAU, TIMP3, CXCL14, JUNB, SIVA1, KISS1R, DEDD2, JUND, KDR, GADD45B, FLT1, NAB2, DUSP2, TGFB1
